Compounds and their targets, Probes & Drugs
Organism: Homo sapiens

CAY10739: S1PR3 (cellular pActivity 6.0)
AMG369: S1PR3 (cellular pActivity 6.05); S1PR5 (cellular pActivity 7.54); S1PR1 (cellular pActivity 8.7)
PD243018: S1PR3 (cellular pActivity 6.71); S1PR5 (cellular pActivity 8.3); S1PR1 (cellular pActivity 8.7)
PD128332: S1PR3 (cellular pActivity 6.85); S1PR1 (cellular pActivity 9.15)
PONESIMOD: S1PR3 (cellular pActivity 6.96); S1PR1 (agonist, modulator; biochemical pActivity 8.0; cellular pActivity 7.96; drug target)
VONIFIMOD: S1PR4 (agonist)
CYM 50308: S1PR4 (agonist; biochemical pActivity 7.25)
Sphinganine-1-phosphate (d18:0): S1PR4 (agonist; biochemical pActivity 8.0); GPR63 (agonist; biochemical pActivity 6.17)
KRP 203-phosphate: S1PR4 (agonist; biochemical pActivity 8.0); S1PR1 (agonist; biochemical pActivity 9.1)
phytosphingosine 1-phosphate: S1PR4 (agonist; biochemical pActivity 8.8)
CS 2100: S1PR4 (biochemical pActivity 7.24); S1PR1 (biochemical pActivity 8.4; cellular pActivity 8.4); S1PR5 (biochemical pActivity 7.77)
ML178 Analog: S1PR4 (cellular pActivity 5.53)
CHEMBL210352: S1PR4 (cellular pActivity 6.0); S1PR5 (cellular pActivity 6.7); S1PR1 (cellular pActivity 8.48)
ML178 Analog: S1PR4 (cellular pActivity 6.24)
ML131 Analog: S1PR4 (cellular pActivity 6.54)
ML131: S1PR4 (cellular pActivity 7.05)
ML178 Analog: S1PR4 (cellular pActivity 7.28)
ML-178: S1PR4 (cellular pActivity 7.34)
CYM 50260: S1PR4 (cellular pActivity 7.34)
PD242865: S1PR4 (cellular pActivity 7.39)
CYM50374: S1PR4 (cellular pActivity 7.47)
compound 15 [PMID: 33738061]: S1PR5 (antagonist; biochemical pActivity 10.0; cellular pActivity 10.0)
CYM 50308: S1PR5 (biochemical pActivity 5.68); S1PR4 (cellular pActivity 7.25)
PD119154: S1PR5 (biochemical pActivity 5.75); S1PR1 (cellular pActivity 7.64)
US10179791, Compound 171: S1PR5 (biochemical pActivity 6.5; cellular pActivity 6.5)
US10179791, Compound 176: S1PR5 (biochemical pActivity 7.6; cellular pActivity 7.6)
SCHEMBL15295829: S1PR5 (biochemical pActivity 8.06); S1PR2 (biochemical pActivity 7.28)
compound 5c [PMID: 27894870]: S1PR5 (cellular pActivity 6.43); S1PR4 (agonist; biochemical pActivity 6.76; cellular pActivity 6.76)
PD243313: S1PR5 (cellular pActivity 6.58); S1PR1 (cellular pActivity 8.62)
PD216803: S1PR5 (cellular pActivity 7.11)
Ceralifimod: S1PR5 (cellular pActivity 9.36); S1PR4 (cellular pActivity 7.54); S1PR1 (agonist; biochemical pActivity 10.56; cellular pActivity 9.2)
PD193287: SAMN05443637_118146 (inhibitor; covalent)
ISOQUINOLINE: SARM1 (biochemical pActivity 5.0)
PD020359: SARM1 (biochemical pActivity 5.0)
CN-105: SARM1 (biochemical pActivity 5.0)
MKT-077: SARM1 (biochemical pActivity 5.26)
Dehydronitrosonisoldipine: SARM1 (covalent)
PD011249: SBMC (biochemical pActivity 4.43)
NHE3-IN-2: SBMC (biochemical pActivity 5.51)
WAY-347626: SBMC (biochemical pActivity 5.77)
